# nuclear type mitochondrial complex I deficiency 7

Organism: Drosophila melanogaster
Source: Alliance of Genome Resources disease annotations
Evidence codes: IEA electronic annotation

A nuclear type mitochondrial complex I deficiency that has material basis in homozygous or compound heterozygous mutation in the NDUFV2 gene on chromosome 18p11.22.

Associated genes (2):
- ND-24 (NADH dehydrogenase (ubiquinone) 24 kDa subunit): implicated via orthology, IEA based on NDUFV2 (Hsa)
- ND-24L (NADH dehydrogenase (ubiquinone) 24 kDa subunit-like): implicated via orthology, IEA based on NDUFV2 (Hsa)

Identifier: DOID:0112092
Synonyms: MC1DN7; NDUFV2-RELATED CONDITION
Parent terms: is a autosomal recessive disease; is a nuclear type mitochondrial complex I deficiency
